regulation of response to oxidative stress
Rattus norvegicus, Gene Ontology annotations

Any process that modulates the frequency, rate or extent of response to oxidative stress.

Identifier: GO:1902882
Parent terms: is a regulation of response to stress
Regulates: regulates response to oxidative stress
Child terms with annotated genes: regulation of cellular response to oxidative stress (37); regulation of response to reactive oxygen species (13); negative regulation of response to oxidative stress (17); positive regulation of response to oxidative stress (6)
Aspect: biological process
Evidence codes: IEA electronic annotation; IEP expression pattern; IMP mutant phenotype; ISO sequence orthology

Genes annotated directly (4):
- Aldh2 (aldehyde dehydrogenase 2 family member): involved in, IEP PMID:30131474
- Macroh2a1 (macroH2A.1 histone): involved in, IEA; ISO
- Prnp (prion protein): involved in, IMP PMID:38078417
- Stox1 (storkhead box 1): involved in, IEA; ISO

Further genes annotated to more specific terms (47):
Abcd1, Adcyap1r1, Aifm2, Alox5, Atox1, Atp7a, Cd36, Cd36l1, Dhfr, Epor, Fads2, Fbln5, Fut8, Gch1, Ggt7, Hdac6, Hspb1, Keap1, LOC134486712, Mapkap1, Mctp1, Meak7, Met, Mir132, Mt1a,
Mt2, Ncoa7, Nfe2l2, Oxr1, Pink1, Pnpla8, Prkn, Rbx1, Reg3b, Rnf146, Scly, Selenon, Sesn1, Sesn2, Sesn3, Slc25a14, Slc7a11, Tbc1d24, Tldc2, Trpm2, Tsc1, Usp25
